histone pre-mRNA 3'end processing complex
Bos taurus, Gene Ontology annotations

A ribonucleoprotein that binds to specific sites in, and is required for cleavage of, the 3'-end of histone pre-mRNAs. The complex contains the U7 snRNP and additional proteins, including the stem-loop binding protein (SLBP) and the exonuclease 3'hExo/Eri-1.

Identifier: GO:0071204
Synonyms: histone 3'end pre-mRNA complex
Parent terms: is a nuclear protein-containing complex; is a ribonucleoprotein complex
Aspect: cellular component
Evidence codes: IBA biological aspect of ancestor; IEA electronic annotation; ISS sequence or structural similarity

Genes annotated directly (4):
- LSM11 (LSM11, U7 small nuclear RNA associated): part of, IEA
- SLBP (stem-loop histone mRNA binding protein): part of, IBA
- SNRPB (small nuclear ribonucleoprotein polypeptides B and B1): part of, IEA
- YBX1 (Y-box binding protein 1): part of, ISS
